Organism: Mus musculus
Source: Mouse Genome Informatics, Mammalian Phenotype annotations of single-gene genotypes

Genes whose perturbation gives this phenotype (6):
- Ift122 (intraflagellar transport 122): Mbd4/Ift122<tm1Abc>/Mbd4/Ift122<tm1Abc> PMID:19000668
- Hand1 (heart and neural crest derivatives expressed 1): Hand1<tm1Jcc>/Hand1<tm2.1Jcc> PMID:23911935; Hand1<tm2.1Jcc>/Hand1<tm2.1Jcc> PMID:23911935
- Abi1 (abl interactor 1): Abi1<tm1.2Lko>/Abi1<tm1.2Lko> PMID:21482783
- Mbd4 (methyl-CpG binding domain protein 4): Mbd4/Ift122<tm1Abc>/Mbd4/Ift122<tm1Abc> PMID:19000668
- Ripply3 (ripply transcriptional repressor 3): Ripply3<tm1Sjt>/Ripply3<tm1Sjt> PMID:21177346
- Mafb (MAF bZIP transcription factor B): Mafb<kr>/Mafb<kr> PMID:8100767

Phenotype: abnormal pharyngeal arch development
abnormal formation of the of the transient structures of the embryo that develop into regions of the head, neck and ears
Identifier: MP:0010395
Synonyms: abnormal branchial arch development
Parent terms: is a abnormal embryo development
